Compounds and their targets, Probes & Drugs
Organism: Homo sapiens

GERANIIN: SQLE (biochemical pActivity 5.39)
TRISNORSQUALENE ALCOHOL: SQLE (biochemical pActivity 5.4)
TRISNORSQUALENE CYCLOPROPYLAMINE: SQLE (biochemical pActivity 5.7)
PD119278: SQLE (biochemical pActivity 6.2); NS3 (biochemical pActivity 5.72)
N-cetylgallate: SQLE (biochemical pActivity 6.23)
THEASINENSIN A: SQLE (biochemical pActivity 6.89)
DODECYL GALLATE: SQLE (biochemical pActivity 7.21); LOX1.1 (biochemical pActivity 5.96)
NB-598: SQLE (biochemical pActivity 7.7); FDFT1 (inhibitor; biochemical pActivity 7.7)
NAFTIFINE: SQLE (inhibitor)
compound 1b [PMID: 9871762]: SQLE (inhibitor; biochemical pActivity 7.22; cellular pActivity 7.22)
HTS07545: SQOR (biochemical pActivity 7.52)
FC9402: SQOR (biochemical pActivity 7.54)
YTK-2205: SQSTM1 (activator)
P62-RNF168 agonist-1: SQSTM1 (biochemical pActivity 5.83)
CAFTARIC ACID: SRC (biochemical pActivity 4.13)
PD033139: SRC (biochemical pActivity 4.42)
PD162369: SRC (biochemical pActivity 4.5)
PD083019: SRC (biochemical pActivity 4.68); ABL1 (biochemical pActivity 7.1)
PD180862: SRC (biochemical pActivity 4.92)
PD091138: SRC (biochemical pActivity 4.99); ABL1 (biochemical pActivity 6.4)
PD182461: SRC (biochemical pActivity 5.0)
ICX5609216: SRC (biochemical pActivity 5.04)
PD182120: SRC (biochemical pActivity 5.1)
PD060259: SRC (biochemical pActivity 5.16)
ICX5608962: SRC (biochemical pActivity 5.17); PDGFRB (biochemical pActivity 4.55); EGFR (biochemical pActivity 5.41; cellular pActivity 5.75)
PD091146: SRC (biochemical pActivity 5.19)
Cyclo[Ac-Cys-Ile-Tyr-Lys-Tyr-Tyr]: SRC (biochemical pActivity 5.19)
PD091100: SRC (biochemical pActivity 5.25); ABL1 (biochemical pActivity 6.26)
PD187568: SRC (biochemical pActivity 5.26)
PD091108: SRC (biochemical pActivity 5.27); ABL1 (biochemical pActivity 6.55)
PD082466: SRC (biochemical pActivity 5.27); CHEK1 (cellular pActivity 7.64)
PD183052: SRC (biochemical pActivity 5.28)
PD091134: SRC (biochemical pActivity 5.3); ABL1 (biochemical pActivity 6.96)
TX-1918: SRC (biochemical pActivity 5.36); EEF2K (biochemical pActivity 6.36; cellular pActivity 6.36)
PD091084: SRC (biochemical pActivity 5.38); ABL1 (biochemical pActivity 6.8)
PD084471: SRC (biochemical pActivity 5.42); FGFR1 (biochemical pActivity 7.6); PDGFRB (biochemical pActivity 5.33)
PD091154: SRC (biochemical pActivity 5.43); ABL1 (biochemical pActivity 6.58)
PD091086: SRC (biochemical pActivity 5.44); ABL1 (biochemical pActivity 6.55)
PD091112: SRC (biochemical pActivity 5.44); ABL1 (biochemical pActivity 6.6)
PD091132: SRC (biochemical pActivity 5.48); ABL1 (biochemical pActivity 6.01)
